# Hypertrophic obstructive cardiomyopathy

Organism: Homo sapiens
Source: DisGeNET, curated associations
Class: Disease or Syndrome

Associated genes (25):
- MYBPC3 (myosin binding protein C3): score 0.40; CTD; 4 papers
- MYH7 (myosin heavy chain 7): score 0.40; CTD; 2 papers
- TNNT2 (troponin T2, cardiac type): score 0.40; CTD; 1 papers
- SCO2 (synthesis of cytochrome C oxidase 2): score 0.40; CTD; 2 papers
- RAF1 (Raf-1 proto-oncogene, serine/threonine kinase): score 0.39; CTD; 2 papers
- MYL2 (myosin light chain 2): score 0.36; CTD; 1 papers
- MYL4 (myosin light chain 4): score 0.33; CTD; 1 papers
- MYH6 (myosin heavy chain 6): score 0.31; CTD; 2 papers
- SLC9A1 (solute carrier family 9 member A1): score 0.31; CTD; 1 papers
- FASN (fatty acid synthase): score 0.30; CTD; 1 papers
- GAA (alpha glucosidase): score 0.30; CTD; 1 papers
- HSPB1 (heat shock protein family B (small) member 1): score 0.30; CTD; 1 papers
- HSPD1 (heat shock protein family D (Hsp60) member 1): score 0.30; CTD; 1 papers
- IDH2 (isocitrate dehydrogenase (NADP(+)) 2): score 0.30; CTD; 1 papers
- INS (insulin): score 0.30; CTD; 1 papers
- MYC (MYC proto-oncogene, bHLH transcription factor): score 0.30; CTD; 1 papers
- NDUFS1 (NADH:ubiquinone oxidoreductase core subunit S1): score 0.30; CTD; 1 papers
- NME1 (NME/NM23 nucleoside diphosphate kinase 1): score 0.30; CTD; 1 papers
- POMC (proopiomelanocortin): score 0.30; CTD; 5 papers
- TBCA (tubulin folding cofactor A): score 0.30; CTD; 1 papers
- TP53 (tumor protein p53): score 0.30; CTD; 1 papers
- RASSF1 (Ras association domain family member 1): score 0.30; CTD; 1 papers
- HEY2 (hes related family bHLH transcription factor with YRPW motif 2): score 0.30; CTD; 1 papers
- MYL7 (myosin light chain 7): score 0.30; CTD; 1 papers
- KAT8 (lysine acetyltransferase 8): score 0.30; CTD; 1 papers

UMLS: C4551472
